Gene list: tet
Species: Homo sapiens
Database: Harmonizome dataset GeneRIF Biological Term Annotations
Set type: biological term
Association: gene-biological term associations from literature-supported statements describing functions of genes
Measurement: association by literature curation

Genes (16):
- CTNNB1 (catenin beta 1)
- EGLN1 (egl-9 family hypoxia inducible factor 1)
- EZH2 (enhancer of zeste 2 polycomb repressive complex 2 subunit)
- GLI1 (GLI family zinc finger 1)
- HOXB13 (homeobox B13)
- KDM2A (lysine demethylase 2A)
- NOTCH1 (notch receptor 1)
- PRDM1 (PR/SET domain 1)
- S100A11 (S100 calcium binding protein A11)
- S100A4 (S100 calcium binding protein A4)
- SDHA (succinate dehydrogenase complex flavoprotein subunit A)
- SDHB (succinate dehydrogenase complex iron sulfur subunit B)
- SDHC (succinate dehydrogenase complex subunit C)
- TET1 (tet methylcytosine dioxygenase 1)
- TET2 (tet methylcytosine dioxygenase 2)
- TET3 (tet methylcytosine dioxygenase 3)
